# Relapsing Fever

Organism: Homo sapiens
Source: Enrichr library DisGeNET
Set type: genes associated with a disease
Resource: https://www.disgenet.org

Genes (12):
SHC1, PLG, NLRC4, TRBV20OR9-2, CFH, MEFV, TNFRSF1A, ELANE, NTRK1, POLD3, TNF, NLRP3
